HOXD8 (homeobox D8)
Homo sapiens, ChEA3 tissue library, urinary

Content: genes co-expressed with the factor in samples of this tissue

Co-expressed genes (300):
ARHGAP24, ATP1B1, IVNS1ABP, SEC62, PKP4, ZNF385B, TMEM207, LRP2, ESRRG, PPARGC1A, NMNAT3, PTGER3, GMNC, KCNJ10, EPCAM, RXFP1, NPY5R, ZMYND12, RP4-798A17.5, AXDND1, TMEM150C, ATP1A1, ENAM, KLHDC9, PREPL,
GRAMD1C, VEPH1, SLC30A9, TFCP2L1, SNHG28, NPNT, ALLC, EIF2S2P2, ACP3, ELOCP21, VDAC2P3, VAV3, ILDR1, PLCL1, RP11-163G10.2, TRAM1L1, ARHGEF3, GAPDHP32, ARL4AP2, PDE1A, AMIGO1, RP11-231E6.3, FTOP1, KCTD8, CDKL2,
WDSUB1, GIPC2, RP11-55C6.1, TNNI1, GAPDHP27, TRIM42, SNX4, RP11-488L18.6, AC006335.11, HINT2P1, DIRAS3, MTCO1P46, CRYZ, MME, AC012065.5, MDH1B, MTND2P14, NAP1L5, PDCL3P4, COPS8P2, DNALI1, SCTR, MOB1B, MTND2P23, TMPRSS11CP,
HNRNPDLP2, SGO1P1, PRSS42P, PEX11B, UPP2, DDAH1, HSPE1P19, RP11-50D9.4, RP11-359I18.1, CFAP57, RP11-296O14.2, PJVK, CLDN16, GS1-304P7.2, SEPSECS, RP11-427P5.2, RP11-545A16.3, PCARE, TAFA1, AC068724.1, VPS26AP1, RP11-157F20.1, MSTN, AC108868.3, CIMAP3,
MICOS10P4, WDR82P1, BCAS2P2, COL6A4P2, FABP7P1, AC132008.1, MTATP6P1, MTND5P25, ATP1B1P1, FSHR, RNFT1P2, PPP1R21, CASR, GTF2A1L, ABLIM2, MTND5P16, LDHAL6EP, LZTFL1, NDUFAF4P3, RP11-766F14.2, KCNMB2, HOXD3, NDNF, NDUFB1P2, GAPDHP33,
AC140076.1, GPR88, IRX2, SEMA3G, MTND3P10, MEPE, UBE2V1P2, RPEP3, POU1F1, RP11-641C17.2, SUMO1P2, RP11-296O14.1, MTND1P16, MPC2, RPL7L1P13, AFTPH, COA5, RPL7P14, RP11-341N2.5, TBCAP2, YBX1P3, PTH2R, RP11-386I14.3, RP11-430L17.1, RP11-513D4.1,
ERBB4, GDI2P2, RP11-84O12.3, SLC25A14P1, HNRNPA1P66, AC027612.1, AOX3P, SULT1C3, CIR1P2, ACADM, RP11-134N8.2, RP11-382D8.3, STAP1, RP11-739N20.3, AC006994.3, RP11-592P9.3, SCP2, RP11-97F8.1, ARPC3P2, GABRA2, RP1-308E4.1, RP11-334A14.2, AC008074.5, EMX1, LYG2,
RPL23AP85, SERPINI2, NDUFB4P1, SUCNR1, LAPTM4A, RP11-311B14.1, TPMTP2, GAPDHP48, AC098614.2, AC019070.1, RGPD3, PNPT1P1, MTND4P23, RP11-731J8.1, AC092638.1, FMO6P, RP4-700A9.1, GABRG1, GMCL1P2, GRB14, NPM1P41, HMGB1P3, MTARC2, AC009303.3, INSRR,
IGSF11, MTATP8P1, DEFB122, RPL21P32, PDC, PLSCR2, PABPC1P7, RP11-568K15.2, AC007016.3, RP11-384A12.1, RP4-725K1.1, MTFR1L, AC006994.1, SYPL2, RPS3AP12, OR2T10, NSRP1P1, PFKFB2, MTND1P34, AL356289.1, FCF1P7, RP11-551G24.2, PRKAA2, RP11-365D23.4, RP11-218C23.1,
RP11-301G23.1, RP11-142L1.3, VPS26BP1, AC007256.5, TPM3P7, OR2T11, DPRXP1, RP4-635A23.4, RP4-614C10.1, RPL23AP36, HSPA8P18, RP11-272L13.2, AGGF1P10, SERBP1P5, RP11-445J14.1, TNNT2, RP11-588L15.1, AC006427.2, RP11-395M19.1, GABRB2, LTV1P1, SLC2A3P2, LRRC66, ETFDH, MYOZ2,
MTATP6P22, CHCHD2P5, RP11-52I18.1, RP11-77O7.1, MST1L, AC074367.1, RP11-622A1.1, RPL17P17, NR3C2, HSPA8P19, AC009237.2, RP11-512F24.1, AGGF1P3, RP5-1092L12.2, RBM47, RP11-420C9.1, AC097721.1, HSD3BP3, TSEN15P2, EAF2, C1orf210, AGTR1, LHCGR, GAPDHP39, RP11-775J23.2,
PARD3B, LEKR1, CD1E, GAPDHP59, EPB41L5, RPL21P23, NUDT16, RP11-424I3.1, RP11-674I16.2, NPM1P39, TIGD4, FNBP1L, RP11-529H22.1, RP11-163G10.4, RTN4, RP11-262D11.2, OR10J5, RP11-312B8.2, MTND6P6, ELOBP3, CCDC160, HSPE1P13, OR2T3, RP11-453E17.4, RP1-206D15.5
